Organism: Homo sapiens
Source: Gene Ontology annotations
Aspect: molecular function
Evidence codes: IBA biological aspect of ancestor; IDA direct assay; IEA electronic annotation; IMP mutant phenotype; ISS sequence or structural similarity

Genes annotated directly (18):
- ACO1 (aconitase 1): enables, IMP PMID:1281544; IDA PMID:16407072; IBA
- ACO2 (aconitase 2): enables, IEA; IBA
- DPH1 (diphthamide biosynthesis 1): enables, ISS
- DPH2 (diphthamide biosynthesis 2): enables, ISS
- ETFDH (electron transfer flavoprotein dehydrogenase): enables, IDA PMID:18037314
- EXO5 (exonuclease 5): enables, IDA PMID:23095756; IEA
- IREB2 (iron responsive element binding protein 2): enables, IBA
- ISCA2 (iron-sulfur cluster assembly 2): enables, IBA
- METTL17 (methyltransferase like 17): enables, IDA PMID:36482135; IDA PMID:38199006
- MOCS1 (molybdenum cofactor synthesis 1): enables, IDA PMID:15180982; IEA
- NFU1 (NFU1 iron-sulfur cluster scaffold): enables, IDA PMID:12886008; IDA PMID:28906594; IBA
- NUBP1 (NUBP iron-sulfur cluster assembly factor 1, cytosolic): enables, IDA PMID:32429669; IEA
- NUBPL (NUBP iron-sulfur cluster assembly factor, mitochondrial): enables, IDA PMID:19752196; IBA
- POLR3F (RNA polymerase III subunit F): enables, IDA PMID:34675218
- PRIM2 (DNA primase subunit 2): enables, IDA PMID:25550159; IDA PMID:26975377
- RSAD1 (radical S-adenosyl methionine domain containing 1): enables, IEA; IBA
- RSAD2 (radical S-adenosyl methionine domain containing 2): enables, IDA PMID:20176015; IBA
- SDHB: enables, ISS

Genes annotated directly: enables, IEA (12):
NDUFV1, CDK5RAP1, TYW1, NTHL1, CDKAL1, NDUFS7, NUBP2, NDUFS8, RTEL1, TYW1B, LIAS, MUTYH

GO term: 4 iron, 4 sulfur cluster binding
Binding to a 4 iron, 4 sulfur (4Fe-4S) cluster; this cluster consists of four iron atoms, with the inorganic sulfur atoms found between the irons and acting as bridging ligands.
Identifier: GO:0051539
Synonyms: 4 Fe 4 S cluster binding; 4 iron, 4 sulphur cluster binding; 4Fe-4S cluster binding; iron-sulfur cluster 4Fe-4S binding; iron-sulphur cluster 4Fe-4S binding; tetrairon tetrasulfide cluster binding
Parent terms: is a iron-sulfur cluster binding
